GO term: cytidine transmembrane transporter activity
Species: Rattus norvegicus
Database: Gene Ontology annotations
Description: Enables the transfer of cytidine, cytosine riboside, from one side of a membrane to the other.
Identifier: GO:0015212
Parent terms: is a pyrimidine nucleoside transmembrane transporter activity
Aspect: molecular function
Evidence codes: IEA electronic annotation; ISO sequence orthology; ISS sequence or structural similarity

Genes annotated directly (3):
- Slc29a2 (solute carrier family 29 member 2): enables, ISS; ISO
- Slc29a1 (solute carrier family 29 member 1): enables, ISS; IEA; ISO
- Slc29a3 (solute carrier family 29 member 3): enables, ISS; ISO
